# PMC5745011 F4

Organism: Homo sapiens
Source: Enrichr library PFOCR Pathways 2023
Set type: genes read from a pathway figure of a published paper
Resource: https://pfocr.wikipathways.org/

Genes (21):
- VTN (vitronectin)
- ABCB1 (ATP binding cassette subfamily B member 1)
- SMAD3 (SMAD family member 3)
- NOTCH3 (notch receptor 3)
- LEF1 (lymphoid enhancer binding factor 1)
- GSK3B (glycogen synthase kinase 3 beta)
- RBPJ (recombination signal binding protein for immunoglobulin kappa J region)
- CDH2 (cadherin 2)
- DLL4 (delta like canonical Notch ligand 4)
- NRARP (NOTCH regulated ankyrin repeat protein)
- SMAD2 (SMAD family member 2)
- SMAD4 (SMAD family member 4)
- TGFBR2 (transforming growth factor beta receptor 2)
- XIAP (X-linked inhibitor of apoptosis)
- MFSD2A (MFSD2 lysolipid transporter A, lysophospholipid)
- SMAD1 (SMAD family member 1)
- SMAD5 (SMAD family member 5)
- NRP1 (neuropilin 1)
- PLVAP (plasmalemma vesicle associated protein)
- SMAD7 (SMAD family member 7)
- ABCB1A

Study: PMC5745011
